Organism: Saccharomyces cerevisiae S288C
Source: Gene Ontology annotations
Aspect: biological process
Evidence codes: IGI genetic interaction

Genes annotated directly (1):
- RCH1 (Rch1p): involved in, IGI with PMR1 PMID:26832117; IGI with UniProtKB:Q59UQ7 PMID:26832117

GO term: negative regulation of cytosolic calcium ion concentration
Any process that decreases the concentration of calcium ions in the cytosol.
Identifier: GO:0051481
Synonyms: cytosolic calcium ion concentration reduction; reduction of calcium ion concentration in cytosol; reduction of cytosolic calcium ion concentration
Parent terms: is a regulation of biological quality
